# Primary Ovarian Insufficiency 21

Organism: Rattus norvegicus
Source: Rat Genome Database disease ontology annotations
Evidence codes: ISO sequence orthology

A female infertility due to primary or secondary amenorrhea. Caused by heterozygous mutation in the TP63 gene on chromosome 3q28.

Genes annotated directly (1):
- Tp63 (tumor protein p63): ISO from OMIM; ISO from ClinVar PMID:10535733

Identifier: DOID:9007285
Synonyms: POF21; premature ovarian failure 21
Parent terms: is a primary ovarian insufficiency
